PDK2 (Homo sapiens): relations recorded in curated interaction databases

PDK2 interacts with AARS2 (BioGRID) [PMID 34079125]; ACAD9 (IntAct/BioGRID) [PMID 28514442, 32877691, 33961781]; ADCK2 (BioGRID) [PMID 27499296]; AKT1 (HPRD) [PMID 10438924]; ATP5F1B (IntAct) [PMID 28892042]; C1QBP (IntAct) [PMID 28892042]; CTTN (IntAct) [PMID 17707375]; DDX28 (IntAct) [PMID 28892042]; DLAT (IntAct/BioGRID) [PMID 11978179, 12816949, 28892042]; DLD (IntAct) [PMID 28892042]; DLST (IntAct) [PMID 28892042]; ERAL1 (IntAct) [PMID 28892042]; FASTKD2 (IntAct) [PMID 28892042]; FECH (IntAct/BioGRID) [PMID 28514442, 33961781]; FKBP5 (IntAct/BioGRID) [PMID 32707033]; FOXD4 (IntAct/BioGRID) [PMID 28514442, 33961781]; GNLY (HPRD) [PMID 12816949]; HADHA (IntAct) [PMID 28892042]; HIC2 (IntAct/HPRD) [PMID 16169070]; HLA-A (IntAct/BioGRID) [PMID 32707033]; HLA-C (IntAct/BioGRID) [PMID 32707033]; HNF4A (BIND) [PMID 14988562]; HSP90AA1 (IntAct/BioGRID) [PMID 32707033]; HSP90AB1 (IntAct/BioGRID) [PMID 32707033]; HSPA5 (IntAct) [PMID 28892042].
PDK2 interacts with HSPA9 (IntAct) [PMID 28892042]; HSPD1 (IntAct) [PMID 28892042]; HTT (IntAct/HPRD) [PMID 16169070, 32814053]; ISOC2 (IntAct/HPRD) [PMID 16169070]; LRPPRC (IntAct) [PMID 28892042]; MALSU1 (IntAct) [PMID 28892042]; MAX (BIND) [PMID 12808131]; MCAT (IntAct) [PMID 28892042]; MIEF1 (IntAct) [PMID 28892042]; MRM3 (IntAct) [PMID 28892042]; MTERF3 (IntAct) [PMID 28892042]; MTERF4 (IntAct) [PMID 28892042]; MTG2 (IntAct) [PMID 28892042]; MYC (BIND) [PMID 12808131]; NDUFAB1 (IntAct) [PMID 28892042]; NIPSNAP3B (BioGRID) [PMID 33961781]; NOA1 (IntAct) [PMID 28892042]; NSUN4 (IntAct) [PMID 28892042]; OGDH (IntAct) [PMID 28892042]; PDHA1 (IntAct/BioGRID/HPRD) [PMID 12676647, 27505672, 28892042, 34079125]; PDHB (IntAct/BioGRID) [PMID 26186194, 28514442, 28892042, 33961781]; PDHX (BioGRID/HPRD) [PMID 12816949]; PDK1 (IntAct/BioGRID/HPRD) [PMID 12573248, 26186194, 26496610, 28514442, 28892042, 29568061 and 2 more]; PDK3 (IntAct/BioGRID) [PMID 28514442, 28892042, 32707033, 33961781]; PDK4 (IntAct/BioGRID) [PMID 28514442, 33961781].
PDK2 interacts with PMPCA (BioGRID) [PMID 32877691]; POLRMT (IntAct) [PMID 28892042]; PRKN (BioGRID) [PMID 35256949]; PTCD1 (IntAct) [PMID 28892042]; PYCR3 (BioGRID) [PMID 33961781]; SGK1 (HPRD) [PMID 10191262]; SIRT3 (BioGRID) [PMID 31108370]; SLIRP (IntAct) [PMID 28892042]; SPG11 (IntAct); STAT5A (IntAct/BioGRID) [PMID 28514442, 33961781]; STIP1 (IntAct/BioGRID) [PMID 32707033]; SUGT1 (IntAct/BioGRID) [PMID 32707033]; SYT12 (IntAct/BioGRID) [PMID 28514442, 33961781]; TFB1M (IntAct) [PMID 28892042]; UQCRFS1 (BioGRID) [PMID 33961781]; VSIG4 (IntAct/BioGRID) [PMID 21988832]; YARS2 (IntAct) [PMID 28892042]; YBX1 (IntAct) [PMID 28892042].